Organism: Homo sapiens
Source: Probes & Drugs

Targets (16):
- GABRG1 (gamma-aminobutyric acid type A receptor subunit gamma1): biochemical pActivity 7.72
- GABRE (gamma-aminobutyric acid type A receptor subunit epsilon): biochemical pActivity 7.72
- GABRA3 (gamma-aminobutyric acid type A receptor subunit alpha3): biochemical pActivity 7.72
- GABRA4 (gamma-aminobutyric acid type A receptor subunit alpha4): biochemical pActivity 7.72
- GABRB2 (gamma-aminobutyric acid type A receptor subunit beta2): biochemical pActivity 7.72
- GABRA5 (gamma-aminobutyric acid type A receptor subunit alpha5): biochemical pActivity 7.72
- GABRB3 (gamma-aminobutyric acid type A receptor subunit beta3): biochemical pActivity 7.72
- GABRQ (gamma-aminobutyric acid type A receptor subunit theta): biochemical pActivity 7.72
- GABRA6 (gamma-aminobutyric acid type A receptor subunit alpha6): biochemical pActivity 7.72
- GABRA1 (gamma-aminobutyric acid type A receptor subunit alpha1): biochemical pActivity 7.38
- GABRA2 (gamma-aminobutyric acid type A receptor subunit alpha2): biochemical pActivity 7.07
- GABRG2 (gamma-aminobutyric acid type A receptor subunit gamma2): biochemical pActivity 7.72
- GABRB1 (gamma-aminobutyric acid type A receptor subunit beta1): biochemical pActivity 7.72
- GABRP (gamma-aminobutyric acid type A receptor subunit pi): biochemical pActivity 7.72
- GABRD (gamma-aminobutyric acid type A receptor subunit delta): biochemical pActivity 7.72
- GABRG3 (gamma-aminobutyric acid type A receptor subunit gamma3): biochemical pActivity 7.72

Compound: Thiomuscimol
